MutLalpha complex
Mus musculus, Gene Ontology annotations

A heterodimer involved in the recognition of base-base and small insertion/deletion mismatches. In human the complex consists of two subunits, MLH1 and PMS2.

Identifier: GO:0032389
Synonyms: MLH1/PMS2 complex; MutL-alpha complex
Parent terms: is a mismatch repair complex; is a nuclear protein-containing complex
Aspect: cellular component
Evidence codes: IBA biological aspect of ancestor; IDA direct assay; IEA electronic annotation; ISO sequence orthology

Genes annotated directly (2):
- Pms2 (PMS1 homolog2, mismatch repair system component): part of, IDA PMID:16713580; IBA; IEA; ISO
- Mlh1 (mutL homolog 1): part of, IDA PMID:16713580; IDA (part of oocyte) PMID:22164254; IBA; IEA; 1 more
